# cellular response to mercury ion (GO:0071288)

Organism: Mus musculus
Source: miEAA, GO Annotations indirect mature

microRNAs (9):
mmu-miR-140-3p, mmu-miR-149-5p, mmu-miR-17-5p, mmu-miR-1a-3p, mmu-miR-206-3p, mmu-miR-26a-5p, mmu-miR-29b-1-5p, mmu-miR-340-5p, mmu-miR-9-5p
